SREBF1 19666523 CHIPSEQ LIVER MOUSE
Mus musculus (genes given as human orthologs), ChEA3, literature ChIP-seq library

Content: genes bound by the factor in one published ChIP-seq study

Putative targets (633):
AACS, ABCC2, ABCC6, ABHD11, ACACB, ACKR2, ACLY, ACSS2, ADAM23, ADAM30, ADCK2, ADCY1, AFG1L, AGAP1, AGTPBP1, AIP, AKAP10, ALDH18A1, ALDH2, ALDOB, ALKBH8, ANAPC1, ANGEL1, ANKRD17, ANKRD24,
ANKRD28, AP2M1, APBB1IP, APH1A, APOE, ARHGEF12, ARHGEF7, ARID3A, ARIH1, ARMC1, AS3MT, ASB15, ASPSCR1, ATF3, ATG2A, ATP5MC3, ATP6V1D, ATP6V1E2, AZI2, B3GALNT2, B4GALT1, BANP, BCL10, BCL2, BCL2L11,
BCL6, BHLHE40, BLOC1S4, BMF, BOK, BPNT1, BRI3BP, BTF3L4, BTRC, BUB1B, BUB3, BUD13, BYSL, BZW1, CACNA2D2, CADM1, CALCOCO1, CAPG, CAPN15, CASKIN1, CASP3, CASP7, CCDC57, CCDC59, CCDC90B,
CCT8, CDC50A, CDCA3, CDH16, CDH20, CDIPT, CDK5, CEBPA, CEBPG, CEBPZ, CENPO, CENPT, CHD9, CHMP4B, CILK1, CILP, CLCN3, CLDN12, CLDN3, CLEC11A, CLP1, CLPX, CNGA3, CNIH4, COIL,
COMMD9, COPE, COQ2, COX18, CRTAC1, CSGALNACT2, CSNK1A1, CSNK2A1, CSNK2B, CSTB, CTDP1, CTNNBIP1, CUL4A, CUTC, CYP51A1, DAPK2, DAZAP2, DDAH1, DDOST, DDX20, DDX27, DDX49, DECR2, DFFA, DHX37,
DLG2, DMRTC2, DNAJC9, DNM1L, DRAP1, DSE, DVL3, DYNC1H1, DYNC1I2, DYNC2I1, EDEM1, EFNA1, EHBP1, EIF2B4, EIF2S1, EIF3E, EMC2, ENY2, EPAS1, EPRS1, EPS15, ERCC2, ERF, ERH, ERI1,
ERN1, ERRFI1, ESR1, EXTL1, FASN, FAU, FBXL19, FBXL22, FBXL9P, FBXO4, FERMT2, FGD2, FGD4, FGF22, FGFR3, FHIT, FLAD1, FLRT2, FMN2, FMO5, FN1, FNTB, FOXA3, FOXN4, FOXO3,
FUT8, FXYD4, GABARAP, GABRD, GAD2, GADD45A, GAL3ST3, GALNT15, GAPDHS, GCOM1, GFOD1, GGT7, GJA10, GNE, GNG12, GNG2, GNG4, GNPNAT1, GPAM, GPER1, GPHN, GPR85, GREM2, GRIK4, GRIN1,
GRINA, GRK4, GRM4, GRM7, GSK3A, GSS, GTPBP2, GUCY1A1, H3-3B, HCFC1R1, HDGF, HEATR5A, HERPUD2, HEY1, HEYL, HINT3, HMX2, HOMER3, HOXC13, HPSE, HSD17B2, HSPA13, HSPB3, HTR5A, HUS1B,
IFIT2, IFT20, IFT74, IGFBP1, IMPACT, INSIG1, IPO5, IRAK3, IRF2, ITPR1, JOSD2, JUN, KAT14, KBTBD12, KBTBD2, KCNA5, KCNK5, KCNK6, KCTD14, KIF13A, KIF17, KIF21B, KIF3B, KLC2, KLF3,
KLRG1, KPNA2, KRCC1, LACTB2, LAMP1, LAMTOR2, LARS2, LBX1, LCTL, LEMD2, LENG8, LEO1, LEP, LETM1, LHX9, LIPA, LIPI, LMBRD2, LMLN, LMNB2, LNX2, LPIN1, LPP, LRP1B, LRPPRC,
LRRC4B, LRRC9, LRRK1, LRRN1, LSM10, LSM5, LYRM4, LZIC, M6PR, MAD1L1, MAD2L1BP, MALT1, MAN1B1, MAP2K4, MAPK6, MAPKAPK5, MAT2A, MAX, MBNL2, MDH1, MED20, MED22, MFN2, MKLN1, MKNK2,
MMACHC, MOGAT1, MON1A, MREG, MRM2, MRPL14, MRPL49, MRPS16, MRPS28, MRPS35, MSRA, MT1A, MTFR1, MTIF3, MTOR, MTTP, MXI1, MYO1G, MYSM1, NAA20, NAA38, NAT8B, NCBP2, NCLN, NCOA1,
NCOR2, NDC1, NDST1, NDUFA5, NDUFA7, NDUFB2, NEDD4L, NEK7, NENF, NETO1, NFATC1, NFKBIB, NGFR, NOP14, NOTCH2, NOTUM, NRAP, NRN1L, NRTN, NSUN2, NTF3, NTRK2, NTSR2, NUDCD1, NUDT13,
NUP153, NUP54, NUP93, NVL, ODAD1, OSBPL11, OSBPL1A, PABPC4, PACSIN3, PAFAH2, PAG1, PANK4, PAQR9, PAX1, PCOLCE2, PDCD4, PDK1, PECAM1, PEDS1, PES1, PEX14, PEX2, PGC, PGLYRP2, PHB1,
PHF12, PHF23, PHKG2, PIGZ, PIM1, PIP5K1A, PLEC, PLEKHB1, PLEKHG2, PLIN2, PLOD1, PLS3, PLXND1, PNPT1, PNRC1, PODXL, POFUT1, POGLUT1, POLE3, POLR1G, POLRMT, POU6F1, PPA1, PPID, PPM1B,
PPP1R13L, PPP1R3A, PPP2R5B, PPP4R3B, PPP6C, PRCC, PRDX2, PRH1, PRKAB2, PRKCZ, PRP4K, PRPF31, PRR14, PSKH1, PSMB2, PSMD3, PTCH2, PTGES2, PTPRD, PTPRG, PUF60, PURB, PUS10, PYGL, QARS,
QRICH1, QSOX1, R3HDM1, RAB1B, RAB39B, RAD23B, RALYL, RAMP1, RANBP1, RANGAP1, RAP2A, RAPGEF4, RBL2, RBM28, RBM6, RBMS3, RBMY1A1, RBSN, RC3H1, RDH10, RGS16, RGS8, RIN2, RMND1, RNASEH2A,
RND1, RNF152, RNF186, RNF207, RNF38, RNF4, RNGTT, ROBO2, RORA, RPL18, RPL22, RPL36, RPL7A, RPP40, RPS15, RPS19, RPS27A, RPS28, RPS6KA1, RPS6KB2, RRP1, RSPH6A, RTN1, RTN4, RTP1,
RUNDC1, S1PR4, SAMSN1, SAR1A, SCARB1, SCARB2, SCPEP1, SCRIB, SCYL1, SDCCAG8, SEC23IP, SEC61A1, SEL1L, SERPINA5, SERPINC1, SEZ6, SEZ6L2, SF3B2, SH2D3C, SH3BP4, SHISA2, SHOC2, SIRT5, SIRT6, SKI,
SKP2, SLC25A25, SLC25A30, SLC25A37, SLC35B3, SLC35B4, SLC3A2, SLC45A1, SLC4A2, SLIT3, SMAD5, SMAD6, SMARCAL1, SMU1, SMYD1, SNAP23, SNRPA1, SNRPC, SNX1, SNX17, SNX18, SNX3, SOCS3, SPDL1, SPECC1,
SPHK2, SRD5A1, SREBF1, SRSF5, ST6GAL1, STARD13, STAU1, STAU2, STK25, STRADB, STX1B, STX4, STX7, SUGP1, SULF1, SUMF1, SYT3, TAAR9, TAB2, TAF13, TBC1D1, TBC1D10C, TBC1D2, TCEA3, TCF15,
TCN2, TECTB, TEX2, TFEB, TFPT, TGFBI, THAP11, THOC6, THRSP, TIMM13, TLL2, TM2D3, TM9SF3, TMBIM4, TMCO4, TMEM115, TMEM129, TMEM131, TMEM134, TMEM147, TMEM158, TMEM17, TMEM208, TMEM39A, TMEM88,
TMTC1, TMTC3, TNFAIP1, TNFRSF1B, TNFSF11, TNNT1, TOM1L2, TOMM20, TOR1AIP1, TOR2A, TOR3A, TPR, TPT1, TRAK2, TRH, TRIM9, TRMT10A, TRMT10B, TRMT2A, TSPYL1, TTYH1, TUFT1, TXNDC12, TYRP1, UACA,
UBC, UBE2F, UBE2V1, UBQLN4, UBR2, UNG, UNK, USP5, USP9Y, UST, VAV2, VPS72, WDR18, WDR27, WDR74, WNT10B, WNT4, WNT8B, XKR9, XRCC1, YIF1B, YIPF1, YPEL4, ZBTB40, ZBTB7B,
ZBTB7C, ZDHHC5, ZFAND2A, ZFP36, ZFYVE28, ZNF106, ZNF18, ZZZ3
